# LSM12

Organism: Saccharomyces cerevisiae
Source: YeastEnrichr library PPI Hubs BioGRID 2018
Set type: interaction partners of the named gene

Genes (97):
GIS2, ESA1, PEX29, IGO1, RAD30, RPL38, CLB5, ROX3, ASC1, CST6, DHH1, SGV1, RSM18, DIG2, JHD2, GLC7, EAF7, ASE1, SLD2, CCR4, UTP15, BLS1, MDH3, CBC2, ARG5,
CEG1, PUF3, PTC5, PBP4, SSB2, VPS4, TMA46, SCC4, PRR2, YLL032C, YHL008C, CDC5, SMB1, MMS22, VID24, HHF1, RIO2, LEA1, NUT2, NAM8, DPB2, BRE5, YSW1, IRC8, VID30,
ENO2, EIS1, SUS1, CBF5, GYP6, HSP42, NPY1, MSL5, LRS4, PBP1, TMA108, URN1, SGF11, PIG2, RVB2, UBC9, SGN1, DIG1, MUD1, REC8, NAB2, ALK2, AIM4, CEP76, MUD2,
RAD52, PRP43, HSP82, NOP58, NOP15, ARB1, BMH1, RAD5, MSB3, PAB1, YRA1, YGK3, STM1, TAF1, UBP3, RPC82, SPT15, ORC6, MSC7, YTA7, VAM6, PHO4
